# Photosensitive tonic-clonic seizures

Organism: Homo sapiens
Source: DisGeNET, all sources
Class: Disease or Syndrome

Score 0.1 to 0.3 (14):
- CACNB4 (calcium voltage-gated channel auxiliary subunit beta 4)
- CHD2 (chromodomain helicase DNA binding protein 2)
- CLCN2 (chloride voltage-gated channel 2)
- GABRA1 (gamma-aminobutyric acid type A receptor subunit alpha1)
- GABRD (gamma-aminobutyric acid type A receptor subunit delta)
- KCNQ3 (potassium voltage-gated channel subfamily Q member 3)
- SLC6A1 (solute carrier family 6 member 1)
- STXBP1 (syntaxin binding protein 1)
- JRK (Jrk helix-turn-helix protein)
- SLC9A6 (solute carrier family 9 member A6)
- CPLX1 (complexin 1)
- CILK1 (ciliogenesis associated kinase 1)
- TBC1D24 (TBC1 domain family member 24)
- EFHC1 (EF-hand domain containing 1)

UMLS: C1846131
